microRNA set: response to heparin
Species: Homo sapiens
Database: miEAA, miRPathDB GO Biological process mature

microRNAs (1):
- hsa-miR-206
